Organism: Rattus norvegicus
Source: Gene Ontology annotations
Aspect: biological process
Further genes annotated only to more specific terms: 306
Evidence codes: IBA biological aspect of ancestor; IEA electronic annotation; ISO sequence orthology; ISS sequence or structural similarity

Genes annotated directly (7):
- Tjp1 (tight junction protein 1): involved in, ISO
- Rapgef2 (Rap guanine nucleotide exchange factor 2): involved in, ISS; ISO
- Rock1 (Rho-associated coiled-coil containing protein kinase 1): involved in, IBA
- Rap1b (RAP1B, member of RAS oncogene family): involved in, ISS; ISO
- Rapgef1 (Rap guanine nucleotide exchange factor 1): involved in, ISO
- Rap1a (RAP1A, member of RAS oncogene family): involved in, ISS; IEA; ISO
- Rock2 (Rho-associated coiled-coil containing protein kinase 2): involved in, IBA

GO term: regulation of cell junction assembly
Any process that modulates the frequency, rate or extent of cell junction assembly.
Identifier: GO:1901888
Parent terms: is a regulation of cellular component biogenesis; is a regulation of cellular component organization
Regulates: regulates cell junction assembly
Child terms with annotated genes: regulation of synapse assembly (202); regulation of cell-substrate junction assembly (75); negative regulation of cell junction assembly (45); positive regulation of cell junction assembly (110); regulation of gap junction assembly (11); regulation of bicellular tight junction assembly (30)
